Organism: Homo sapiens
Source: miEAA, TAM Function precursor

microRNAs (2):
hsa-mir-485, hsa-mir-23a

microRNA set: Antiviral Immunity
